Organism: Homo sapiens
Source: Harmonizome dataset Pathway Commons Protein-Protein Interactions
Set type: interacting protein
Association: protein-protein associations from low-throughput or high-throughput protein-protein interaction data
Measurement: association by data aggregation

Genes (11):
- HERC2 (HECT and RLD domain containing E3 ubiquitin protein ligase 2)
- LSM1 (LSM1 homolog, mRNA degradation associated)
- MORF4L2 (mortality factor 4 like 2)
- NRF1 (nuclear respiratory factor 1)
- PMVK (phosphomevalonate kinase)
- QRICH2 (glutamine rich 2)
- RPS3A (ribosomal protein S3A)
- SHBG (sex hormone binding globulin)
- SLC1A5 (solute carrier family 1 member 5)
- TAF1 (TATA-box binding protein associated factor 1)
- UBC (ubiquitin C)

Gene set: MPDU1
mannose-P-dolichol utilization defect 1. This gene encodes an endoplasmic reticulum membrane protein that is required for utilization of the mannose donor mannose-P-dolichol in the synthesis of lipid-linked oligosaccharides and glycosylphosphatidylinositols. Mutations in this gene result in congenital disorder of glycosylation type If. Alternative splicing results in multiple transcript variants. [provided by RefSeq, Dec 2008] (NCBI Entrez Gene Database, 9526)
Link: http://www.ncbi.nlm.nih.gov/gene/9526
